Organism: Mus musculus
Source: miEAA, GO Annotations indirect mature

microRNAs (48):
- mmu-miR-105
- mmu-miR-125a-3p
- mmu-miR-129-1-3p
- mmu-miR-129-2-3p
- mmu-miR-129-5p
- mmu-miR-150-5p
- mmu-miR-15a-5p
- mmu-miR-1933-3p
- mmu-miR-291a-3p
- mmu-miR-294-3p
- mmu-miR-295-3p
- mmu-miR-302a-3p
- mmu-miR-302b-3p
- mmu-miR-302d-3p
- mmu-miR-3064-5p
- mmu-miR-3071-5p
- mmu-miR-3085-3p
- mmu-miR-3097-3p
- mmu-miR-3110-5p
- mmu-miR-329-3p
- mmu-miR-340-5p
- mmu-miR-3473c
- mmu-miR-3473d
- mmu-miR-362-3p
- mmu-miR-362-5p
- mmu-miR-363-5p
- mmu-miR-425-5p
- mmu-miR-466d-5p
- mmu-miR-466i-5p
- mmu-miR-466k
- mmu-miR-466l-5p
- mmu-miR-466n-5p
- mmu-miR-5119
- mmu-miR-5125
- mmu-miR-5127
- mmu-miR-541-5p
- mmu-miR-592-5p
- mmu-miR-669n
- mmu-miR-674-5p
- mmu-miR-692
- mmu-miR-704
- mmu-miR-717
- mmu-miR-743a-3p
- mmu-miR-743b-3p
- mmu-miR-7a-5p
- mmu-miR-7b-5p
- mmu-miR-877-5p
- mmu-miR-9-5p

microRNA set: oligosaccharyltransferase complex (GO:0008250)
